Gene list: Plasma cell:Kidney
Species: Homo sapiens
Database: Enrichr library CellMarker Augmented 2021
Set type: marker genes of a cell type
Resource: http://biocc.hrbmu.edu.cn/CellMarker/

Genes (31):
IGHA2, MEI1, JCHAIN, PARM1, IGHG3, POU2AF1, CPNE5, IGLL1, SDC1, FKBP11, JSRP1, TNFRSF13C, IGKC, PKHD1L1, PNOC, MUC20, MZB1, FCRL5, BRSK1, KIF19, ENAM, TAS1R3, TNFRSF17, IGLL5, DERL3,
IL5RA, LCN8, S100A8, CD79A, PIM2, S100A9
